GO term: neuron fate determination
Species: Rattus norvegicus
Database: Gene Ontology annotations
Description: The process in which a cell becomes capable of differentiating autonomously into a neuron regardless of its environment; upon determination, the cell fate cannot be reversed.
Identifier: GO:0048664
Parent terms: is a cell fate determination; part of neuron fate commitment
Child terms with annotated genes: auditory receptor cell fate determination (1); ventral spinal cord interneuron fate determination (1)
Aspect: biological process
Evidence codes: ISO sequence orthology

Genes annotated directly: acts upstream of or within, ISO (7):
Cdc42 Fezf2 Foxg1 Lbx1 Otx2 Prrx1 Wnt1

Further genes annotated to more specific terms (2):
Atoh1, Nkx2-2
